# FOXP2 (part 3 of 4)

Organism: Homo sapiens
Source: Harmonizome dataset ENCODE Transcription Factor Targets
Set type: transcription factor
Association: target gene-transcription factor associations by binding of transcription factor near transcription start site of gene
Measurement: transcription factor DNA-binding by ChIP-seq

forkhead box P2. This gene encodes a member of the forkhead/winged-helix (FOX) family of transcription factors. It is expressed in fetal and adult brain as well as in several other organs such as the lung and gut. The protein product contains a FOX DNA-binding domain and a large polyglutamine tract and is an evolutionarily conserved transcription factor, which may bind directly to approximately 300 to 400 gene promoters in the human genome to regulate the expression of a variety of genes. This gene is required for proper development of speech and language regions of the brain during embryogenesis, and may be involved in a variety of biological pathways and cascades that may ultimately influence language development. Mutations in this gene cause speech-language disorder 1 (SPCH1), also known as autosomal dominant speech and language disorder with orofacial dyspraxia. Multiple alternative transcripts encoding different isoforms have been identified in this gene.[provided by RefSeq, Feb 2010] (NCBI Entrez Gene Database, 93986)

Genes, continued:
MIR3656, TFDP2, ADRM1, NME1-NME2, CDON, USF1, WASF1, ATP6V0B, SPRED3, TMEM74, OGFRL1, CEP120, FAM89B, ARL1, MYL6B, BBS9, NCAPD2, B3GAT2, MAD2L1BP, RBBP7, VPS13C, C17orf75, PIAS1, PDCL, CASK,
CASTOR3P, WDR89, TSLIG3C, TCP11L2, FBXL19, MAFG, HMCN1, CATSPER2, ZDHHC21, EFEMP2, GDF1, PRRX2, USP2, RFC2, RAPH1, JPT2, TMEM9, ZFP30, PIGF, EMC8, AP1S2, PAX9, ADM5, TLNRD1, SPOCK1,
NECTIN3-AS1, OSBPL5, FCGR2A, MAU2, H4C2, DPP9, BEND7, SSNA1, ARMC5, EIF1AX, MBTPS1, ERBB3, TRIR, MARCHF6, AP1AR, ATRIP, MRPL15, QDPR, SLC35G6, ASAP1, UBR7, SLITRK3, CAPRIN2, ANAPC15, PRECSIT,
AGAP3, CRK, RPS20, GTF2E2, TMEM71, TMIGD2, MIR210, PNRC1, ZNF32, SNRPD2, TBL1X, MRPL13, AP3M2, ROGDI, COIL, ZNF319, MANF, PIDD1, MPP3, DYNLT2B, NME9, FBXO43, APIP, FEM1B, OGFOD3,
KLHL28, AHNAK, BNIP3, DENND4B, JKAMP, RNF141, LUC7L2, SLC35B3, LDHA, RPL37, ZBTB25, RAD50, GNPDA2, TPBG, LACTB2, MLLT6, ARMC2, XRCC6, LRRTM4, MOB3A, PTBP1, LOC100630918, CISH, CSKMT, CHEK2,
MBNL1, RTN1, MTX2, MAFF, MOB1A, PARL, AAMP, SYT4, STRN4, FAM117B, COX4I1, SCFD1, LRIG3, GSTA4, SNAPC2, CBS, STT3A, ZNF542P, SNORD58B, ELOVL5, NIPSNAP2, EHMT1, AKIRIN2, HSPB9, JARID2,
CDPF1, ERC1, SBF1, ABCA4, WDR11, MIR4708, CYB5R5, TXLNG, FBXO33, MSANTD3, FRS3, RPL8, SINHCAF, USP12, PITHD1, DHX30, ADGRF3, CALCRL, OGG1, LRRC57, PLEKHA5, MAFA, NCOR1, PNPLA7, PTK6,
DDX3X, ATXN10, LIG4, ST3GAL4, CIMIP6, CDKN2A, UBAC2, SCAMP4, ELL3, CTBP2, SNX24, LOC100288911, TAS1R1, DERL3, MTAP, RASGRP3, CUTA, C2CD4C, MRPL33, SSX2IP, COX7A2, MAGEF1, TDRD3, TMEM158, FECH,
FAM234A, TBC1D15, TUBB2A, ETS2, INSR, HNRNPD, SMCO4, MYL12B, THAP6, TRUB2, PTGES3, GARS1, OLFML2B, LINC00324, CCNC, MIR762, CDK2AP2, TBR1, KRTAP2-4, NLE1, ATP6V1C2, ALYREF, VMAC, ST7, KMT5B,
CEPT1, PTPRK, ASCC1, COCH, MMAB, CBFB, NAGPA, CFAP298, EPCIP-AS1, AFAP1, NFU1, SNRNP200, ATP1B1, NOL11, CHST11, SNORD49A, LRRC14, DDX11L10, HES1, PSMA7, L3MBTL3, ITGA11, ASIC1, PPM1H, EMSY,
FOXA3, DUSP3, ANGPTL5, ZCCHC2, MRPL1, NDUFA6, VDAC1, ANKRD27, MEIG1, SPRYD7, IL21R, FDX2, CRTC2, BPGM, CEP20, DISC1, BCL2L12, QTRT1, SNHG1, LDHB, GRHL1, FLYWCH1, EME1, NDUFC1, RPS6KA5,
CLCN4, KLF10, MED17, SMIM10, ZNF337, MAP2K5, XPR1, MEF2B, RARS1, GOLM1, CEP72, MARF1, GTF2IRD2, SEMA3A, PHKG2, MRM3, KIF18A, VLDLR, ARHGEF5, VPS25, FAM225B, UCHL3, CARHSP1, DEPDC1, TMEM70,
ACTC1, MARCKSL1, REXO2, EMC10, SMARCA2, AMD1, ACY1, TGFB3, TPK1, SLC25A23, SMAD9, GOLGA7, BZW2, MINK1, COQ4, C1orf216, NUCLEOLIN, YME1L1, DOCK5, AJUBA, ZC2HC1C, SEL1L, CHMP5, LOC100630923, RFX3,
OSBPL11, CIDECP1, WDR19, DPH3, MIR4757, TNFRSF13C, AP3S2, TMEM105, ANO8, OMA1, PMS1, SH3BGRL, G3BP2, KRIT1, TNFAIP3, KMT2A, TNFRSF4, RTL8A, ZNF324, PPP1R3E, TWF1, PRPH, MORN1, DNAJC6, CDC42EP3,
UBASH3B, SEH1L, FAAP20, HSD17B7P2, YBX3, NADSYN1, GUSBP4, ATP7B, DNA2, LOC100505474, ARFGEF2, WWTR1-AS1, RPS10, NCAPH2, GET1, RRM2, LYRM4, MAN1C1, CHAMP1, STX12, SENP1, TSPYL5, DUSP8, LMBRD2, KLF9,
SEC61A1, DMXL1, TXNDC12, SRP54, YIPF5, CRIM1, UBTD1, TYW1B, ASNS, DCLRE1C, SNAP29, PYROXD1, AMFR, PDE4DIP, IZUMO4, UBE2B, LUC7L, LGALSL, PARP16, TMEM33, PTER, MIR3939, PTRHD1, MOAP1, VGF,
DCP1B, SARM1, MTMR12, FAM8A1, MICAL3, KDM5C, PJVK, F2R, EPB41L5, KHK, ZNF511, SYNGR2, SEC24B, XPNPEP1, CA2, LBR, SLC61A1, SUMF1, MYORG, CCDC77, DIXDC1, PRDX1, ARPC4, IARS1, ETNK2,
ARHGAP33, RILPL2, KCTD9, TWNK, URM1, SRSF4, HSPE1, IFT172, STEEP1, CCDC186, ASH2L, NME3, PPM1D, PTP4A2, RCOR1, TRIOBP, UBA1, EML3, SELENOO, OSBPL6, CANT1, POR, ATXN7L2, INKA2, RMND5B,
ATPAF2, BTBD3, RASGEF1C, DIMT1, CYRIB, ZBTB4, OSBPL2, XTBD1, CARNMT1, SH2B3, TLE1, ARID1B, COX6C, SLC25A43, FOXH1, NGRN, PLEKHF1, SELENOP, UBE2V2, CCPG1, MIR3678, CA12, RALGAPA2, MIR4434, ATP11A,
DDX19A, UVRAG, TBC1D10A, RALGAPA1, CIB2, IL6R, ADAM9, GABPA, ACVR2B, AKT1, DNAH14, PSMD4, CDNF, SLC25A3, TMEM214, CFL2, CCDC93, APOBEC3G, LINC00466, UNC45A, ZNF22-AS1, FTH1, XRN2, DYNC2I2, GAK,
VPS11, LOC729609, CHD1L, BRMS1L, GNAI2, TBC1D5, SNAR-C4, CLTA, CDC23, PKN1, LINC00313, MYCNOS, CISD2, MBD2, MIR638, DUSP4, MAPK12, COA1, WRAP53, CAPNS1, PYGO2, TMEM92, KLHL27, SIGLEC15, GNPDA1,
KIF2C, SNAR-C1, NKAPP1, COXFA4L2, FBXL15, GTPBP10, GALNT11, IMPDH2, RBM12, RPS6KA3, STK25, CHSY1, SYNGR4, B3GALT6, FAM133B, ETV3, MANEA, EDN2, POLB, MIR23AHG, SEPTIN7, MC5R, ABHD11, ZNF142, LINC03042,
CHM, MPST, CALCOCO1, SMIM8, FXYD1, KCTD3, UNC50, EGR3, SOCS7, DNAJC25-GNG10, PARD6G, MFGE8, PRORSD1P, TMTC3, COQ7, NUPR1, ADO, LRRC37A3, RHOJ, NDUFV2, SHLD2, AFG2B, SIPA1L3, MON1A, PDPR,
LOXHD1, CNPY3, SMO, MOCOS, PDE3A, TUG1, FKBPL, OTUD6B, FASTK, TTI1, DLL4, RPS6KB1, POLR2M, STRIP2, EEF1AKMT1, UNC119B, KDELR1, CHMP2B, AKAP10, TRIM23, KANK2, MRPS7, EFL1, IGFBP6, MIR4678,
EFR3A, CTR9, NCKAP1, SLC27A3, SFXN1, PRKAG1, TOGARAM1, TAGLN2, SRRT, OR2T1, SNORA52, MIR2277, LATS1, MIR19A, LAMB1, NELFB, VPS37B, ESCO2, XIAP, RPS6KA1, HPS4, PTTG1, ACSL3, GMPPB, UBXN1,
NXN, DUSP18, CDKN1C, MED22, LAMTOR5, FBXL19-AS1, CCT8, NOP16, LZIC, SNURF, BLOC1S6, PANK1, CRIPT, NUBPL, RNF10, TMEM67, LOC652276, ACOT7, HAUS1, DBP, UGGT1, GPRC5A, SLC7A2, PIM3, MGST3,
UPF2, POM121, EPRS1, ELK4, HECTD2, SLC7A1, DIAPH1, ODC1, PRDX2, RAP2A, IGF2BP2, RAB1B, MMACHC, GNL2, CTXN1, SEC14L1, CIT, CIC, NCAPH, GPD1L, SNAI2, SNORA26, MCRIP2, SLX1B, CD36,
MIR193A, TMOD3, TMED7-TICAM2, CYP7B1, GLRB, STAG3L2, TNFRSF11B, AKIRIN1, PYCR1, CHTF8, CNP, TUBG1, MTMR9, GTPBP3, NPRL3, EPB41, BLTP2, NOTCH2NLA, GTF2H1, CLEC11A, MOB1B, STARD7, CUL7, PNRC2, IFT80,
PHLDB3, LINGO1, ZHX1, ZNF540, BTBD7, PTS, INTS12, ZNF501, FTL, EPOP, TMEM53, ERLIN1, PPIL1, ZNF271P, NDUFC2, GNAI1, CIRBP-AS1, MARCHF8, TEX9, WDR41, NARS2, TTPAL, RNMT, GBP4, MSH2,
SSBP4, AASDHPPT, ETFRF1, PAXX, EFEMP1, LCMT1, DHODH, MBD1, PRKRIP1, SMPD1, EPB41L4A-AS1, MFSD1, EHHADH, ZFAND5, GDPD1, FUBP1, NDE1, SFPQ, SIK1, BAIAP2, MRPL28, AKR1B1, UVSSA, MRPS6, ANKRD33,
PRELID1, WASHC2A, ADGRA3, SRD5A3, MIR4638, RBM19, STAT1, SELENOW, PRMT7, TBPL1, CAHM, FSTL1, TRAPPC2B, FRS2, PPFIA4, TRAPPC11, MBIP, CCDC18, MPLKIP, FAM131A, RBM45, LHX4, ERI1, LRIF1, DHX40,
CCNB2, CDK5RAP1, SP9, NDUFS3, TSPAN3, POU3F3, EPC1, MAML3, SYT5, DDX54, RIOK1, WDPCP, RGPD6, GTF2IRD2B, L3HYPDH, IL27RA, SNAR-A13, PAPOLA, GDI1, HBEGF, SDK1, HIRA, DNAAF3, RBM23, ST7-OT3,
GMEB1, PPP2CA, MIR3692, CNNM4, SLC25A5, MMS19, CHMP1B, PDXP, UBA6, GID4, NDNF, SCRT1, DEPP1, MIR3158-2, TBX10, HLTF, NUP153, KLHL23, EIF3B, FANCF, RAP2C, RNF169, CDC42BPG, EIF1B, MAP2,
CLN3, BOD1, STEAP2, SNAP25, AJM1, RGS17, PLCXD1, ZBTB39, NDC80, CYP51A1, MIR1915, OSTF1, HSD17B4, RASD1, GCC2, TRIM33, OTUD1, GTF2B, SLC26A6, FSCN1, MIR1245B, XKR5, AP5S1, VRK3, SF3A3,
PDCD10, VAV2, LRCH4, NFYB, ACAD10, FASTKD1, PCGF3, TSPO, PPP3CA-DT, CD99P1, PRMT6, ZNF205, L2HGDH, TBL3, OCIAD1, IFT70A, ZFAND1, ZNF516, CENPE, RNF217-AS1, RAD51, SPR, ELL2, OAZ3, SLC5A6,
TCHP, DYNC2H1, RBM17, LSG1, CCDC71L, COPG2, TXNRD3, RAP1GDS1, HMGN3, PNKP, ISLR, CFAP418, CAB39L, YPEL5, EIF2S1, ELF4, SH3BP1, FPGS, CRLS1, C20orf141, SNORA17A, BACC1, XBP1, RIMOC1, RASGRF2,
KPNA5, ZBTB45, MIR3936HG, MAP4, MIPEP, EIF2B4, ARHGAP42, ECE1, U2SURP, FEN1, ASPH, CCND2, TYRO3, PRKCD, RBIS, MYO1B, SLC25A13, PRR14, OSBPL8, ANAPC2, CD8A, RAD17, VCL, CYTH2, HACE1,
EEPD1, ACOT9, TBC1D14, OGT, RIPK4, INHBE, PIK3R1, TRAPPC3, NEK8, TBC1D25, CDC25B, COX10, ARG2, PHF19, FAM114A2, KRAS, C1orf21, MIR1247, ING5, DENND5A, INTS11, GATAD1, WDR54, TWIST1, FASTKD4,
RPRM, PRMT2IP, SNRNP27, MAF1, BAMBI, CBX3, P3H2, MIR320A, UBE2F, LRRC28, PLEKHB2, TOP3B, SIX5, RALGPS2, VPS37D, IRS1, RAB7A, CIAO1, TMEM248, SNX21, RAB39A, CCDC90B, ALDH6A1, INTU, AHSG,
SLC20A1, MIR4515, SCNN1G, DNAJB14, DORIP1, COQ3, TESC, PPM1G, LOC645513, RCC1, GLOD4, OXTR, MATN3, WWC2, CDC40, NFRKB, CNPPD1, DCTN5, TTC33, ARHGAP1, SETD6, CKB, NRIP1, CHCHD4, RNF125,
LEPR, OTUD7B, LRRC73, DMAC2, RHOA, LOC100288069, STXBP5, CA5B, CABYR, ARFGAP1, PIGX, SP6, PDHX, ALKBH7, STARD9, SOD2, MTMR6, APOD, SRXN1, UBN2, NFKBIA, ARFGEF1, SBDSP1, C1orf122, SASS6,
PFDN4, RAB3A, SOX2, PLCB3, MTERF2, PDE5A, ZNF419, POMK, MTRF1, MINDY4, PLAG1, LEO1, OXSR1, ZNF212, CBX7, GRK6, PDS5B, DUSP9, UST, TECR, FZD6, CMPK2, AUNIP, ATOH7, TLCD1,
CD320, SH3RF3, APOBEC4, CENPK, KRT10-AS1, TOB2P1, TTC32, JUNB, TBC1D2, NUDC, ALG6, NDUFS6, PER3, ING3, UTP25, COPS9, ITGAV, ATF2, DERL2, PNMA2, VPS33B, SDCCAG8, VPS13A, PTPN1, CMC4,
LOC143666, NSMCE3, CEP78, PTRH2, RNU4ATAC, SLC44A2, SMAD4, MICALL2, CYP2U1, ZCCHC4, LEPROTL1, ABITRAM, TRAPPC6A, MAP3K13, ATG14, KPNB1, CSNK1G3, INCA1, NCS1, APC2, AP2B1, SS18, PPP1R13B, ABCB8, NUDCD1,
CDKN1B, UBR2, WDR43, GOSR2, GALNT4, INTS14, DYM, RGCC, KPNA3, RASA2, SF3B2, KIF13B, LRP10, ETFDH, ING2, DPY19L2P4, MXRA8, SLC35C1, DYNLRB2, LLGL1, MIR3131, PLCG1, RCAN3, AMOTL1, LOC154761,
MAPK1, ARRDC2, DRC3, HYAL3, TOR1B, HSD11B1L, ZNF485, HIGD2A, DCAF17, TBC1D30, VMA12, EMC6, SETD5, TRAK2, BOLA3-DT, VTA1, GPSM2, NRBP1, BORCS7-ASMT, SIRT1, PTCH1, WIPI1, GOSR1, PLEKHM3, FUBP3,
NR2F6, KXD1, RNF150, CXXC5, ZGPAT, DDX51, TAF1B, DHRS1, PANK3, RETREG1, ATG12, HMCES, MIR425, PPP1CC, TCF7, CABLES2, H2AC20, CYP20A1, PACSIN2, PCID2, GAS5, SLIT2, CPNE1, KIFC3, TADA3,
PLBD2, MIR191, ZNF354C, CFAP73, SOST, PLEKHB1, PIKFYVE, CEP44, FBXL6, DUSP5P1, RSRP1, IKBKE, PLXDC2, TRIM16, PACS2, PPM1K, MYLK-AS1, MCUR1, KLHDC2, GATD3, MSC, SNX8, PRIM1, PAK1, SULT4A1,
METTL2A, OPHN1, H2BC20P, TBC1D8B, C3orf38, FAM43A, WDR53, PHB2, ICE2, IGFBP7, EIF2B2, PAFAH1B1, KIF2A, GTF2IP1, EXD2, RBM47, MIR3912, ESCO1, CORO7-PAM16, LMNA, EBF3, PCOTH, BTG3, NPDC1, CD151,
VCAM1, CARF, GEMIN8P4, ADH5, UBE2Q2P2, PTAR1, SPEN-AS1, RAD9A, MIR27A, SKIDA1, ECE2, MIR3944, OSGIN2, SUMO1, SPACA5, TRERF1, ELP2, PTOV1, TNKS2, PCDH1, DHX36, HTT, XPOT, MIR1181, SNORD1B,
VTI1B, MIR3191, UNC13A, SNRPB, GNPTG, ATP5MJ, GNG2, HNRNPH1, KGD4, MIR3925, CTSD, ABHD14A, RPL14, KICS2, CENPT, RPL41, HPS6, TERF1, UBQLN2, MIR2110, CREBBP, ENHO, DPH1, LIPT1, MAPKAPK5,
C6orf62, ZNF256, GPR108, AARS1, G6PC3, SNRNP70, SUMO3, GSS, WT1, SRSF6, ARB2A, TIPRL, HYCC1, IL10RB, RTN3, EDEM3, MIS12, ZNF503-AS2, COX8A, VPS37C, SERF1B, SLC3A2, FUNDC2, AFDN-DT, CEP164,
RENBP, E4F1, KDSR, RAB5C, RPS4X, SWI5, AUH, FBLL1, THOC2, RCOR2, SACK1A, IFRD2, MIEN1, MTRR, FOXP1, AKIP1, PCGF5, PRDX6, HMGCL, TMEM123, TOM1L2, PPCS, SBDS, GABARAPL2, GUCD1,
ACER3, SGCE, SLX1A, ALDH1A3, HNRNPLL, PARK7, TTC28-AS1, LEF1, PANK2, FZR1, ID2, DOK1, CLASP2, RRAGB, FAM86B1, RPP38, POM121C, AMER1, INTS5, PPP1R15B, RBM6, SOBP, TXNRD2, ZNF141, AGAP1,
EEF1E1, HMGCS1, CDC16, PCYOX1L, ZNF416, JADE1, ARHGAP10, AP2A2, MAP4K2, TGFB1I1, ANO3, MELTF, FAM76B, COPS6, LRSAM1, ZNF436, PARP2, PSMD12, DPY19L2P2, RPL23AP53, ODF2, DMAC2L, PLPBP, MIR22HG, ANGPT2,
FBXO9, FGFR1OP2, DCXR, FASTKD3, CARD10, MIR3120, MAP3K4, TRRAP, MSH3, NCKAP5L, UBC, COQ9, DOCK7, PROSER3, SLC35D1, BSDC1, APH1B, ADRB1, MEIS2, MDC1, EIF3F, HSD17B7, PRDM5, RBM34, MED24,
IRF3, ADAP1, TMEM243, AP1S3, CUX1, OPA1, MRI1, CETN2, ICMT, TASOR, MIR4664, COPB1, TNFAIP1, KBTBD6, PTGER1, MIR636, SLC36A1, SYAP1, ARV1, ZDHHC1, C17orf58, MRPS28, RBSN, SERF2, PI15,
ZNF526, SPRYD3, TFG, BRI3, TOM1L1, CHAC1, GTF2A1, TRIM9, SPARC, YEATS4, STRADB, ISOC1, ETFB, RNF103, ZNF507, MRPS33, SLC10A3, HSD17B11, RPP40, PARG, DEF6, PCIF1, EZR, MARS1, RNH1,
FGFR4, TMEM237, GGPS1, ATF7IP, SENP3-EIF4A1, MTMR10, FGFBP3, TM2D2, MIR4754, TIPARP, GLE1, THADA, RPL23, POLR2G, RAD51D, TONSL, AGO1, HEXB, SFXN4, CAPS2, MELK, CEMIP2, NOS1AP, PPP3CB, PSME3,
LIMD2, PKM, SLC66A1, DDX11L2, PQBP1, MAN2C1, ZNF12, SH3RF2, HAUS4, EPC2, WDFY3, PIF1, TTC28, RHBDF2, LPIN3, TMPO, C1orf159, ALMS1, H2AC4, P3H1, TAF9, LRTOMT, MRPS14, GUCY1A2, NDUFB6,
DNAL4, CNIH4, BOD1L1, GRAMD1C, PGPEP1, NOTCH1, TPST1, GYS1, PDGFC, CASC3, TEKT2, KIAA1191, NFXL1, LRRIQ3, ERP44, UBE2D4, TMEM161A, LOC100507564, ACD, UQCC6, PSMB10, LRP12, PRKAA1, NGLY1, TBC1D2B,
BRIP1, DIRAS1, ST3GAL6, CD46, HNRNPC, CCDC66, LOC374443, EDARADD, MIS18BP1, WDR26, RPL36A, SLC35E3, EIF5A, CMTM3, MECR, ANKRD10, TIMM13, CDIN1, MFAP4, WAPL, ELP5, NXNL2, MPC2, EDEM2, CAT,
MIR3158-1, NEAT1, HNRNPK, TRIB2, LIMS3-LOC440895, SRSF8, MICU1, ZNF530, ZFAT, SNTB2, DECR1, SGTA, ZNF346, ARMC7, CELA2A, AK7, GPN3, RERG, HGS, TXNDC16, CCNJ, YRDC, ANKS3, ARHGAP11B, CENPB,
SPSB2, DNM1, AIMP2, DLX3, NDUFA11, ARHGAP19, MDFIC, PCED1A, COQ2, SYT7, HNRNPU, EAPP, SEC22C, ARC, GDF9, MIR200C, ELOA, EFNA5, GFUS, CENPN, COQ8B, LTV1, SREBF1, ARPC5L, COX20,
SCNN1A, UACA, MRPL12, BTBD19, FSIP1, SLC25A21, CEP135, SLC71A3P, CERS4, CCDC40, CDC25C, PSPH, RPS16, CRYZ, FAM124A, RNF145, MLST8, NCAM2, STMP1, GNPAT, ZFX, CKS2, SH2D3A, ANKRD20A5P, TRIM13,
SPECC1L, PMF1, DPM2, CCAR1, GTF3C3, CNOT8, CYB5R4, GMDS, TMEM14B, RAB3C, SFR1, IDI1, COX15, MIR4738, TXN, ZBED11, LOC100507462, DOLK, SH3BGR, LAPTM4B, PRRT3, B3GNT2, LINC02210, OGFR, MIR24-2,
OLFM3, SMS, OAZ2, MRPS30, KCTD7, RUSC1-AS1, FABP6, B4GALT2, AK9, SCARNA16, SCARB2, PDE8A, FLNC, ADIPOR1, STK26, POP4, BRCC3, ZNF544, ABT1, NACC2, TP53I3, UTP23, BRD7, RSF1, PRKDC,
XRRA1, ZNF224, COTL1, TSTD2, POLG2, CDYL2, TRIP12, SLX4IP, COX11, WDR4, HERC2P3, URGCP-MRPS24, PNPLA6, PHLPP1, CCNK, TNC, RCC2, ANKRD11, SNTB1, EXOC1, KDM7A, MFNG, HMGB2, CHRAC1, ERCC2,
SOS2, HEY1, LINC00339, CTSC, CENPO, TMEM52, SDHAF1, TSLIG2, MRTFA, GGT7, TUBE1, MAP7D1, WDR27, AMMECR1L, AGTPBP1, ANLN, STUM, KNTC1, LOC642361, GPR3, ASTN1, NDUFB9, C19orf47, ROM1, C1orf35,
HBP1, GPAT3, NLGN1, LARP7, DHRS7, IFI35, RRAGA, IKBIP, RPRD2, MRPL2, AP5M1, TMEM79, BRD9, SETBP1, IGDCC4, ARHGAP22, MIR18A, KIAA0930, NFYA, FLRT3, MAN1A1, RAB10, SBNO2, EEF1E1-BLOC1S5, UNC13B,
TSPAN14, PHF10, FASN, GTF3C5, EIF3K, TVP23C-CDRT4, KYAT3, PKP4, AMIGO1, PM20D2, TAF8, ADCK1, ZCCHC18, TAF4B, GRN, SLC12A9, PRKAG2, COMMD7, NRBP2, SIK3, SNORA44, CECR3, UBE2N, PDP1, PI4KAP2,
ETNK1, ACTR8, SLC9A8, MCM6, VAPA, SELENOF, ITGAX, RAB5A, ARPC1A, FGF7P6, GOLIM4, H4C4, SMC3, RASAL2, INTS15, HSP90AA1, ATXN7L3, CACNB1, PBX3, SNORA71E, ARHGAP5, PLS1, RNF40, ORAI1, RABGEF1,
HNRNPUL2-BSCL2, ENDOD1, LOC339874, CSTF2, ZNF219, RTEL1, CSRNP2, KCTD16, ABCB6, ARID4A, CCT6A, SFXN3, TMED2, DCAF12, TPP1, ZNF26, LYSMD4, ALKBH4, SUSD6, RAB13, IVNS1ABP, EIF4H, DNAJA1, KLHL12, RASSF7,
CFAP90, TUBGCP2, TPCN2, ZBTB33, NCLN, GNG5, RPL18, STYXL1, AIFM1, ATL1, HSBP1, ST3GAL1, HOXA7, ZNRD2, TP53I13, KLHL35, PIAS4, LOC100505622, FBXO3, TP53I11, MAEA, IER3, SRC, ZBTB17, ZKSCAN1,
AP3S1, SOWAHC, MBOAT1, JMJD4, NHEJ1, BCL2L1, RIMKLB, DENND10, RSL1D1, HPF1, SPPL2A, TRMT61A, INAFM1, LETMD1, HOXB13, SLC25A32, EOLA1, MIR145, SNORD43, MPHOSPH8, RBMXL1, TBL2, NAT10, DNAI7, CWC25,
CPNE3, ADSL, TBCA, OLFML2A, CHCHD2, CEACAM6, PCSK9, INTS10, LINC00239, FUT8, NRP2, PEAR1, CTNNBL1, SIGMAR1, PGD, MBD4, GALNT13, TOP3A, ISL2, FNTA, CATSPERG, EML1, SELENOK, RAPGEF1, ISYNA1,
MYRF, ANKRD6, GHITM, CREB1, COA7, USP1, TWF2, DLK2, CASZ1, PMPCB, CLIC2, KLC3, CBX2, MACO1, PSMD9, SBF2, RNF2, ARL4D, DCP1A, AKR1A1, KIAA1549, PEX26, CA11, ADAM22, ACAT2,
MARK3, KLC4, MAK16, CEP19, UROD, FSD1L, POLDIP2, GCFC2, MAGI2, B4GALT4, CCDC167, INTS1, DNASE1L1, TMEM267, ZKSCAN2, ZMAT2, IFNGR2, CYSTM1, DCBLD1, FZD4, DXO, PHETA1, BLTP3B, UGT8, SEMA4C,
ZFP28, PSMA2, ST3GAL2, ZNF143, PIK3C3, ZNF460, PTEN, LIN52, CGRRF1, GPCPD1, MAP9, HECA, TM6SF1, ERICH1, PPIF, AKR7A2, FZD9, CHFR, SLC25A12, SEMA3C, DROSHA, LOC654342, RGS19, UQCRB, MLXIP,
CDH11, IGFBP4, ELOVL6, ACOX3, NEK7, PRPF38A, ACOT13, SYVN1, FAT4, EIF4B, ATP5PO, MIR4734, PLEKHG2, SLC39A3, PCBP1, ZEB2, CDK16, LYRM2, STON1-GTF2A1L, RRP15, CNOT9, HNRNPH3, HERC4, KCTD2, CPNE4,
TNIP2, MEX3C, CITED2, RNF19B, WDR83OS, MIR141, POGLUT2, PCNX3, MMP15, ERBIN, PRRC2C, KNOP1, PRR12, PLK1, PSME4, STARD4, CBX8, ADAMTS1, SLC30A1, FEM1C, PPP6R3, WDR1, GNPTAB, CCDC59, SLC12A6,
LOC644656, RPS7, NECTIN3, ATP6V0C, MRPL18, GPN1, FICD, ENOPH1, KBTBD2, DCLK2, RNF135, TIMMDC1, CCDC163, SMYD4, SLC25A16, RBM22, CISD3, TPT1, MAD2L1, SCARB1, SARNP, TSPAN17, MUCL3, APBB3, NEMP2,
SNF8, POLR2J2, MIRLET7BHG, ZNF326, TGIF2-RAB5IF, IPPK, ARMC10, LRIG2, MORC3, AP3M1, APOBEC3B, MRPL54, TRAF5, EXO1, PRSS23, RSBN1, SLC25A29, WNT10A, CLHC1, DPM1, MITD1, MIR4482, RPL36AL, PMPCA, RIOX2,
VDAC2, LGALS1, POLR3H, COPS4, SLC1A5, HMGN4, FADD, MIDEAS, FBXO31, PTX3, ADAMTSL4, RRN3P1, TMEM242, SMIM19, RRP7BP, SLC27A4, HCN3, SNORD54, PDGFRL, SNORA14B, SLC35B2, TRPS1, CAND1, MIR17, MICU3,
SLC37A2, INPP5D, ZC3H6, BRF2, XYLT2, BACH2, NAPA, CAB39, ZNF24, THOC7, EPDR1, FSTL5, RPS26, SLC26A7, ATAD3B, TBC1D9, DEK, S1PR5, B4GALT3, SPATA20, LOC100270746, CDK4, STK10, REX1BD, KNSTRN,
ISG20, MRPL16, SRSF2, ZNF333, FZD3, ISY1-RAB43, PPWD1, ADCY4, ZNF483, IFITM2, ZFP2, TEP1, P4HA1, LYRM9, MRM2, PDP2, LIN7B, NCOR2, RHOBTB2, CCDC169-SOHLH2, BUB1B, FBXO16, UBIAD1, CCDC127, MIR1470,
TEN1, ZEB1, LOC151484, MED20, STAT6, NID2, PSMG2, SLC38A2, PJA2, RAB36, LMBRD1, METAP1D, POGLUT3, CKMT1B, PTPRJ, ZCCHC3, MTFP1, PDZD8, SMAP2, RAB28, FOXF1, TMEM63A, RNF122, CPNE8, SMG8,
NOTUM, CYREN, YES1, CBR1, LCOR, TIMM29, ARX, STK38, LYPLA1, TMEM87A, PFKFB4, ELOA3P, VEGFB, ANKAR, SMARCC1, EIF5A2, FBRSL1, IQCE, INTS4, PSMA3-AS1, PMVK, MAN2A1, SNUPN, DCTPP1, LSS,
PRDX3, PAIP2, HSPH1, PXN, TBC1D20, COG5, STRADA, TBC1D8, YBEY, OGDH, ACTB, CDC6, PLOD1, CCNT2, MIR3199-2, IFI27L1, TSGA10, ARL5A, THOP1, ZFYVE19, PRR29, HCG25, SMC1A, PHF14, RFX5,
SPDL1, TOX4, CCDC150, HEBP1, LOC100506746, CRBN, MPPE1, HUNK, SPATA2, COL5A3, INVS, YIPF6, ARF1, PIP4P1, FGFRL1, MRRF, FKRP, EIF6, CDC14A, SAP30BP, UFD1, ANK1, ATPAF1, ANKRD30BL, ACTN1,
MKNK1, MEAK7, ACAD8, MTTP, CCND1, C11orf71, RNF213, LOC150776, POP1, SWT1, DHDDS, TUBA1A, OPTN, CACNB3, ZNF282, NUMBL, CLSPN, TNPO2, GALNT10, DRG1, SF3B6, ALDH3A2, QRFPR, SUFU, FHIP1A,
FUCA1, LOC284023, PEX14, LOC389765, SUCLG2, THUMPD3, UBE2D2, SLC35A2, MADD, KCNG1, GLYCTK, MTERF3, CCT6A2P, FYTTD1, DDIAS, SLC7A6, TTLL4, RNU11, RTKN2, RANBP1, UBL3, PXMP2, PRR5-ARHGAP8, COMMD1, PLEKHG7,
EHD1, CORO2A, ARHGEF10, PAWR, CHP1, ST8SIA4, FTSJ3, MBLAC1, MAPK1IP1L, ATG13, BMP8B, LSM3, ACTN3, MIR4442, MNAT1, SCYL1, NOP53, GAPVD1, ZNF280D, H3C15, BZW1, UAP1, CTSK, PSKH1, NSG2,
NUP50, LMLN, HNRNPUL2, NCOA3, KIF20B, SERPINE2, DENND1A, CD99L2, CDH3, ADRA1A, RBM33, DGKE, CEMP1, NFIX, RBM11, SPIN3, PRDM15, FDPS, CLPB, LOC81691, ASB3, DNAJC30, SAMM50, SLC38A7, PUF60,
FHIP2B, EEF1G, TMEM121B, RPS27A, RIN1, NMT2, MYO19, RBX1, TERF2, RPL39, NFYC, NDUFB5, OSER1, SLC4A11, AP1M1, LSM5, DHCR7, CCT6B, TRIB3, ARK2N, ASPHD2, H2AC19, TNRC18, DBI, CLK2,
MIR567, PCNX4, ATG4B, ODAD4, LETM2, LRRC8A, OTULIN, ZNF10, GPATCH2L, MIR199A1, PHTF2, PICALM, HSPA2, NFX1, ZFP64, FHIP2A, TSC22D4, NUP205, SDC2, FRG1, ZC3H12D, SSBP1, SNRPB2, BET1L, THYN1,
TDP1, ERAP1, IQGAP3, BRPF1, YWHAH, PRAC2, ATXN1L, TMEM205, ANKRD46, TMEM141, IFT25, RNF157, PIP4P2, ZNF20, MRPS17, LSM4, SUZ12P1, DBR1, MOB4, INCENP, ZDHHC17, NOTCH3, USPL1, RAB31, RAB12,
ALAS1, ATE1, FBXO15, MAPKAPK2, ACSS1, RBL1, FAM222A, ATG2A, LRP6, ACTN4, CAMSAP1, ZNF18, TMA16, RAC1, NUP54, TTC12, RAB3D, DPH6, ZNF213, ABCD3, DHX9, NBEA, MOCS3, PTGER4, PIGA,
KCNAB2, THAP1, CREBZF, GRAP, GTF2H2C, LY6E, LOC286190, SLX1B-SULT1A4, BANF1, ZDHHC3, ECI2, SPPL3, SPCS2, ATXN3, ERCC1, FRZB, RPP38-DT, C20orf144, RPL21, CYP1B1, RTL10, SLC19A1, NCK1, TCERG1, SNORA61,
WDR20, ARHGAP11A, POLR2L, BMP1, CCDC25, IFT140, MZT2B, ZNF200, SYTL1, SLC25A1, BOLA3, TYMSOS, ZC3H7B, LSM7, HSPE1-MOB4, TMEM220, BPHL, GOLGA1, ADGRB3, CGN, PITPNB, SNORA70C, PET100, SNX22, NEDD8,
AHDC1, PKIA, DHRS7B, DNAH5, KRTAP4-5, PPP1R15A, TTC41P, ZNF33B, SAMD10, SCNM1, PCDH18, MYO10, E2F4, KATNB1, DPY19L1, LOC100507373, RO60, SLC37A3, DLEU1, LONRF3, SCML4, LOC100506844, NOB1, CASTOR1, AKAP1,
DPY19L4, ILF2, AGGF1, NMRK1, MIR933, KLF13, PCDH8, ECD, SCAMP5, KIF15, HEBP2, HSDL1, STOM, SLC2A13, ANKS1A, LOC63930, ABCF3, ALDH18A1, SLFN5, CBLB, CCDC171, SLC17A9, SPATA6L, COMMD6, PCBD1,
PAAF1, ATXN1, ENO1-AS1, UBP1, SEC24A, CFAP68, PSMB6, BMPER, DARS2, NHP2, MICOS10, HNRNPA1, MGC16275, RAF1, PROS1, ATP5MF-PTCD1, MICOS10-NBL1, FAM120C, HP1BP3, KIF1B, ZC2HC1A, TEPSIN, XKR8, DNAJC21, TMEM128,
POT1, B3GNT1, TAF12, HELQ, TP53BP2, QTGAL, NAALAD2, ROR2, CERS1, ZC3H14, ZNF408, SELENOH, MIRLET7I, RLIG1, STAT5A, CASTOR2, SNX18, CDK5RAP3, DUX4, PPFIA1, PAK1IP1, RNF138P1, DVL3, SKP2, RALB,
SNORA17B, SLC39A11, EXOSC5, RFX2, MIR132, RAB25, DNAJC11, PTPMT1, RPTOR, CCDC9B, GHSR, NENF, YDJC, LOC283922, RPS11, SLC25A53, DEDD, AFDN, XRCC3, ERCC6L2-AS1, EXOSC8, CUL9, FAM53B, LOC100133315, MTRNR2L3,
UBR5, CASP9, IRS2, RXFP3, ECHDC1, CHMP4B, PDAP1, C1D, ZFHX2, PHYHIPL, COMTD1, H2AC11, ZMAT3, FKBP1A-SDCBP2, TANGO2, LOC728084, LIMD1, SLC25A11, MZT1, SNRPC, TGFBI, INPP5F, CCK, RARA, SRPK2,
STRBP, ZNF461, MRPL51, AREL1, H4C8, MYMK, TMEM191B, CDK19, HNRNPA2B1, SNAR-A5, TNFSF9, ZEB2-AS1, GNS, ENY2, CCDC6, S100A14, PNMA1, FBXL18, MCM4, MED14, KLHL18, HIVEP3, OAT, COG8, NIP7,
PPRC1, RAB4B-EGLN2, CYFIP1, GNGT2, ZNF260, EOMES, CDC37, C2CD2L, THBS3, NGFR, SNAR-A14, TRAFD1, NCOA6, CD55, CLCN7, SNHG10, FGF1, BAIAP2L1, CRYAA, ORC2, MRPL14, FUT1, SRGAP1, PRUNE1, SLC6A6,
STK38L, H2BC21, CCDC50, EPAS1, ZNF543, MIMS1, TM9SF2, HEXA-AS1, SUPT6H, DRC8, GIT2, NSUN2, SUPV3L1, UBE2D3, STING1, RIBC1, TMEM120A, ZNF181, FBH1, SRSF5, MINPP1, HNRNPA1P10, SIX1, GSR, SOCS6,
DRAM2, CCNG1, RAD23B, PPIL4, SLC8B1, CTBP1, HADHB, USE1, TSFM, STK16, HACD2, MRPS18C, RABEP2, COPG1, GORAB, DHX8, ZMYND19, DNAJC28, IRX3, TSPAN31, SCD, NKIRAS1, ILRUN, TTC21A, DUSP5

Link: http://www.ncbi.nlm.nih.gov/gene/93986
